# Segmental Dystonia

Organism: Homo sapiens
Source: Harmonizome dataset DisGeNET Gene-Disease Associations
Set type: disease
Association: gene-disease associations curated from genetic association studies
Measurement: genetic association by data aggregation from genome-wide association and other genetic association studies

Genes (14):
- ARSG (arylsulfatase G)
- PRRT2 (proline rich transmembrane protein 2)
- TUBB4A (tubulin beta 4A class IVa)
- PRKRA (protein activator of interferon induced protein kinase EIF2AK2)
- THAP1 (THAP domain containing 1)
- BDNF (brain derived neurotrophic factor)
- GNAL (G protein subunit alpha L)
- LY6E (lymphocyte antigen 6 family member E)
- SGCE (sarcoglycan epsilon)
- ATXN3 (ataxin 3)
- TUBB3 (tubulin beta 3 class III)
- TOR1A (torsin family 1 member A)
- TOR1B (torsin family 1 member B)
- ATXN2 (ataxin 2)

Link: https://www.disgenet.org/browser/0/1/0/C1997740
